Organism: Homo sapiens
Source: ChEA3 tissue library, adipose
Content: genes co-expressed with the factor in samples of this tissue

Co-expressed genes (300):
PNLIPRP1, PRSS1, REG3G, REG1CP, PNLIPRP2, CTRB2, GP2, CELA3A, CTRB1, SYCN, INS, REG1B, REG1A, CLPS, PLA2G1B, RP11-331F4.4, CELA3B, CEL, AQP12B, PNLIP, PRSS3P2, PRSS2, CELA2A, CUZD1, SPINK1,
AQP12A, CPA1, GCG, SERPINI2, SERPINA4, AMY2A, SST, BHLHA15, GJB1, CPA2, SLC39A5, CTRC, CELP, IL22RA1, CELA2B, AQP8, GNMT, OLFM4, KLK1, PDIA2, GUCA1C, CPB1, CLDN10, PTF1A, KIF12,
KIRREL2, TMEM125, TMPRSS2, AKR7A3, PRSS3P5, IAPP, GLS2, PPY, ALDOB, FOXA3, CD24, GSTA2, BICDL2, CFTR, VTCN1, HPN, SLC30A2, SERPINA3, FGL1, GOLT1A, OVOL2, LEFTY1, NR0B2, PRR15L, CASR,
KCNK16, FAAH2, G6PC2, GATM, DPEP1, AMBP, RAP1GAP, CHGA, MNX1, BSPRY, SFRP5, TMEM52, CTRL, PRSS3P1, TRPV6, CLDN3, CRYBA2, BRSK2, CAMSAP3, CRB3, HGD, KDF1, CFC1, CLDN4, RP11-569D9.5,
EPCAM, MFSD6L, RP11-709P2.1, RP11-407N17.3, TACSTD2, KRTCAP3, ERICH5, AC068831.17, ALB, ELMO3, FAM3B, RORC, KCNJ16, RP11-468N14.5, SCGB2A1, LLGL2, PROM1, LARGE2, CHRM3, SLC43A1, MYLK2, PRSS8, TMED11P, SMIM22, SPINT1,
RHOV, TM4SF4, NRTN, ARHGDIG, GC, TECPR1, PRSS16, EPO, NPHS1, SERPINA6, ELF3, SLC35F3, FXYD2, RP11-680E19.2, RAB25, TPRN, SLC30A8, CBLC, FGFR3, PRODH2, AP1M2, SPSB4, AC243734.1, ITIH4, TMED6,
ANKRD22, CTNND2, REG4, ERO1B, PAIP2B, WNK2, CDX2, REG3A, GRB7, HNF4G, UNC5CL, CLDN7, HABP2, ABCC8, EGF, NKX6-1, SHISAL2B, TRIM50, F11, RBP1, SCML2P1, MAT1A, PKHD1, LAD1, IMPA2,
KIF1A, HNF1A, NPM2, COMTD1, KCNJ11, PGGHG, ERP27, ELAPOR1, SYT6, ENTREP2, GGT6, TTR, ESRP2, RP11-206P5.2, INSM1, KRT8, PCSK1N, CDH1, SHC2, HEYL, PDX1, DERL3, NEURL3, ESRP1, C1orf210,
XBP1, RP11-407P18.1, VGF, TMC4, UGT2B15, CAMK2N2, ARSL, RNF186, SCTR, CHMP4C, LSR, SPTBN2, RFX6, HTR3A, SERPINB1, HEPACAM2, FA2H, CHGB, GPRIN2, KSR1, BNIP5, EDN3, DEFB1, GATA4, CNKSR1,
SDHDP1, C10orf120, C1orf116, CCNO, FAM174B, RBBP8NL, ZNF98, PCP2, ENKD1, EHF, RP5-1187M17.10, CCDC187, SLC44A3, RIPK4, SYTL1, CCDC110, RP11-40A7.2, CHDH, SLC4A4, TMEM70, MT1H, A1CF, SUSD4, NHSL3, RASSF7,
ZNF710, TBC1D30, RHOXF1P3, CXCL17, ANO9, CELF3, SOWAHB, MT1G, ACY3, FOXA2, FFAR1, CRACR2B, PGBD5, ILDR1, P2RX1, RHOXF1P1, RP11-420K14.2, HOMER2, PRSS3, NRG4, HOOK1, DDIT4, SLC38A8, FBXO2, SERPINA5,
RP4-809F18.1, SLC38A5, PLXNA2, SPINT2, PDCD4, DUSP26, DLG3, HID1, TMEM163, TPST2, SDCBP2, KCNK5, TC2N, SYBU, UGT2A3, FXYD3, FGFR4, MAPK8IP1, PLPP5, UCN3, PSMD6, PRSS22, CEACAM6, RAMP1, BEX5

Transcription factor: RBPJL (recombination signal binding protein for immunoglobulin kappa J region like)
